Organism: Homo sapiens
Source: Harmonizome dataset CTD Gene-Disease Associations
Set type: disease
Association: gene-disease associations by manual literature curation
Measurement: association by literature curation

Genes (10):
- AVP (arginine vasopressin)
- OXT (oxytocin/neurophysin I prepropeptide)
- UGT2B7 (UDP glucuronosyltransferase family 2 member B7)
- IL6 (interleukin 6)
- CTNNB1 (catenin beta 1)
- REN (renin)
- UGT1A8 (UDP glucuronosyltransferase family 1 member A8)
- HPGD (15-hydroxyprostaglandin dehydrogenase)
- SLC22A1 (solute carrier family 22 member 1)
- MPO (myeloperoxidase)

Gene list: Dysmenorrhea
Pain during menstruation that interferes with daily activities. (Human Phenotype Ontology, HP_0100607)
Link: http://ctdbase.org/detail.go?type=disease&acc=MESH:D004412
